Organism: Aspergillus nidulans FGSC A4
Source: Gene Ontology annotations
Aspect: biological process
Evidence codes: IBA biological aspect of ancestor

Genes annotated directly (1):
- xkiA: involved in, IBA

GO term: xylulose metabolic process
The chemical reactions and pathways involving xylulose, the ketopentose threo-2-pentulose.
Identifier: GO:0005997
Synonyms: xylulose metabolism
Parent terms: is a pentose metabolic process
Child terms with annotated genes: xylulose catabolic process (1)
